Organism: Homo sapiens
Source: miEAA, GO Annotations indirect mature

microRNAs (83):
hsa-miR-8080 hsa-miR-20a-5p hsa-miR-8057 hsa-let-7c-5p hsa-miR-1288-5p hsa-miR-34c-5p hsa-miR-548ax hsa-miR-3913-3p hsa-miR-4654 hsa-miR-34a-3p hsa-miR-34a-5p hsa-miR-331-3p hsa-miR-548au-3p hsa-miR-505-5p hsa-miR-410-3p hsa-miR-577 hsa-miR-34b-3p hsa-miR-4670-3p hsa-miR-186-3p hsa-miR-4276 hsa-miR-4713-3p hsa-miR-4284 hsa-miR-449a hsa-miR-942-3p hsa-miR-16-5p
hsa-miR-203a-3p hsa-miR-1252-5p hsa-miR-548ao-5p hsa-miR-155-5p hsa-miR-135b-5p hsa-miR-221-3p hsa-miR-766-3p hsa-miR-100-5p hsa-miR-6890-3p hsa-miR-24-3p hsa-miR-6847-5p hsa-miR-375-3p hsa-miR-135a-5p hsa-miR-190a-5p hsa-miR-190b-5p hsa-miR-6134 hsa-miR-4282 hsa-miR-615-3p hsa-miR-5190 hsa-miR-374a-5p hsa-miR-3616-5p hsa-miR-185-5p hsa-miR-1304-3p hsa-miR-190a-3p hsa-miR-186-5p
hsa-miR-450b-3p hsa-miR-1-3p hsa-miR-378a-3p hsa-miR-324-5p hsa-miR-200b-3p hsa-miR-4257 hsa-let-7d-5p hsa-miR-638 hsa-miR-33a-5p hsa-miR-5585-5p hsa-miR-675-5p hsa-miR-769-3p hsa-miR-6865-5p hsa-miR-4524b-3p hsa-miR-3119 hsa-miR-6815-5p hsa-miR-4305 hsa-miR-7150 hsa-miR-425-5p hsa-miR-449b-5p hsa-miR-3133 hsa-miR-197-3p hsa-miR-4466 hsa-miR-4772-3p hsa-miR-935
hsa-miR-383-5p hsa-miR-320c hsa-miR-23a-3p hsa-miR-302a-5p hsa-miR-4769-5p hsa-miR-489-3p hsa-miR-573 hsa-miR-210-3p

microRNA set: oxidoreductase complex (GO:1990204)
